Juvenile temporal arteritis
Homo sapiens, Enrichr library Rare Diseases GeneRIF Gene Lists

Set type: genes associated with a disease
Resource: https://www.ncbi.nlm.nih.gov/gene/about-generif

Genes (92):
IL9, IL10, IL1B, S100A9, IL2RA, P4HA2, FAM167A, CD40, EDNRA, NOS3, IL2, HLA-B, SELE, ITGB3, CCR5, CCL5, IL6, PTPN22, NLRP1, EDNRB, STAT4, IL1RN, PTX3, IL22, TNF,
TLR4, HIF1A, CSK, C5, CXCL5, LILRA3, MMP9, IL23R, SOCS3, IL12A, BANK1, MIF, VEGFA, EDN1, CCR6, IFNG, HLA-DRB1, CD274, FCGR2A, KLRB1, FCGR3A, IL6R, CD226, TIMP4, BLK,
TLR5, CX3CL1, ICAM1, TNFAIP3, CRH, STAT3, CYBB, MICA, CD24, IL21, HSPD1, IL13, MPO, IL23A, ESR2, TLR9, MMP2, MBL2, IFNGR1, MMP3, IL32, IL18, IL4, NFKB1, IL6ST,
IL17A, IRF5, NOS2, KLRK1, S100A8, CRP, IL12RB2, VCAM1, IL33, TRAF6, PLG, IL12B, IL1A, IRAK1, MX1, TRAF1, MECP2
